microRNA set: Rnf6
Species: Mus musculus
Database: miEAA, miRTarBase mature

microRNAs (11):
mmu-miR-592-5p, mmu-miR-155-5p, mmu-miR-344d-3p, mmu-miR-669n, mmu-miR-1192, mmu-miR-495-3p, mmu-miR-194-5p, mmu-miR-410-3p, mmu-miR-344e-3p, mmu-miR-669k-3p, mmu-miR-669h-3p
